R2TP complex
Sus scrofa, Gene Ontology annotations

A highly conserved protein complex comprised of two ATP-dependent DNA helicases (Rvb1p and Rvb2p in yeast, Pontin52 and Reptin52 in humans), Pih1p in yeast or PIH1D1 in humans, and Tah1 in yeast or RPAP3 in humans. The complex associates with Hsp90 and is thought to have a role in assembly of large protein or protein/nucleic acid complexes. In this role it is involved in multiple processes such as box C/D snoRNP biogenesis, phosphatidylinositol-3 kinase-related protein kinase (PIKK) signaling, RNA polymerase II assembly, and others.

Identifier: GO:0097255
Parent terms: is a protein-containing complex
Aspect: cellular component
Evidence codes: IBA biological aspect of ancestor; IEA electronic annotation

Genes annotated directly (5):
- RUVBL2 (RuvB like AAA ATPase 2): part of, IBA
- RUVBL1 (RuvB like AAA ATPase 1): part of, IBA
- RPAP3 (RNA polymerase II associated protein 3): part of, IEA
- PIH1D2 (PIH1 domain containing 2): part of, IBA
- PIH1D1 (PIH1 domain containing 1): part of, IBA; IEA
